Organism: Candida albicans SC5314
Source: Gene Ontology annotations
Aspect: molecular function
Evidence codes: IEA electronic annotation

Genes annotated directly: enables, IEA (7):
- CAALFM_C204820WA (uncharacterized protein)
- CAALFM_C403830WA (tRNA (guanosine(18)-2'-O)-methyltransferase)
- CAALFM_CR02030CA (rRNA (cytosine-C5-)-methyltransferase)
- CAALFM_CR03660CA (uncharacterized protein)
- CAALFM_CR04170WA (rRNA (cytosine-C5-)-methyltransferase)
- CAALFM_CR04300WA (tRNA (cytosine-5-)-methyltransferase)
- TRM2 (Trm2p)

Further genes annotated to more specific terms (26):
- ABD1 (mRNA (guanine-N7)-methyltransferase)
- ABP140 (Abp140p)
- BUD23 (18S rRNA (guanine1575-N7)-methyltransferase)
- CAALFM_C101150CA
- CAALFM_C104530CA
- CAALFM_C201650WA (mRNA (N6-adenosine)-methyltransferase)
- CAALFM_C205080CA (25S rRNA (adenine2142-N1)-methyltransferase)
- CAALFM_C206480WA (tRNA (guanine(9)-N(1))-methyltransferase)
- CAALFM_C207360WA
- CAALFM_C305860CA (25S rRNA (uracil2634-N3)-methyltransferase)
- CAALFM_C307400WA
- CAALFM_C403730CA
- CAALFM_C404810CA (tRNA (guanine46-N7)-methyltransferase)
- CAALFM_C602250WA (uncharacterized protein)
- CAALFM_CR00670CA (tRNA:m4X modification enzyme)
- CAALFM_CR03160WA
- CAALFM_CR08940WA
- CAALFM_CR10260WA
- DIM1 (putative dimethyladenosine transferase)
- NEP1
- NOP1
- RRP8 (25S rRNA (adenine645-N1)-methyltransferase)
- SPB1 (27S pre-rRNA (guanosine2922-2'-O)-methyltransferase)
- TRM1 (tRNA (guanine26-N2)-dimethyltransferase)
- TRM12 (Trm12p)
- TRM9 (tRNA (carboxymethyluridine(34)-5-O)-methyltransferase)

GO term: RNA methyltransferase activity
Catalysis of the transfer of a methyl group from a donor to a nucleoside residue in an RNA molecule.
Identifier: GO:0008173
Parent terms: is a methyltransferase activity; is a catalytic activity, acting on RNA
Child terms with annotated genes: mRNA methyltransferase activity (2); tRNA methyltransferase activity (15); rRNA methyltransferase activity (13); RNA 2'-O-methyltransferase activity (3); RNA cap trimethylguanosine synthase activity (1)
